GO term: cadmium ion binding
Species: Rattus norvegicus
Database: Gene Ontology annotations
Description: Binding to a cadmium ion (Cd).
Identifier: GO:0046870
Synonyms: cadmium binding; Cd ion binding
Parent terms: is a transition metal ion binding
Aspect: molecular function
Evidence codes: IBA biological aspect of ancestor; IDA direct assay; IEA electronic annotation; ISO sequence orthology; ISS sequence or structural similarity

Genes annotated directly (6):
- Nos1 (nitric oxide synthase 1): enables, IDA PMID:17029414
- Mt2 (metallothionein 2): enables, IDA PMID:1438200
- Prm2 (protamine 2): enables, ISO
- P2rx2 (purinergic receptor P2X 2): enables, IDA PMID:16190872
- Slc11a2 (solute carrier family 11 member 2): enables, IDA PMID:9242408; IBA; ISO
- Mt3 (metallothionein 3): enables, ISS; IEA; ISO
